# pre-mRNA 3'-splice site binding

Organism: Sus scrofa
Source: Gene Ontology annotations
Aspect: molecular function
Evidence codes: IBA biological aspect of ancestor; IEA electronic annotation

Binding to a pre-mRNA 3' splice site sequence.

Genes annotated directly (5):
- SLU7 (SLU7 homolog, splicing factor): enables, IEA; IBA
- U2AF1 (U2 small nuclear RNA auxiliary factor 1): enables, IBA
- U2AF2 (U2 small nuclear RNA auxiliary factor 2): enables, IBA; IEA
- U2AF1L4 (U2 small nuclear RNA auxiliary factor 1 like 4): enables, IBA
- ZRSR2 (zinc finger CCCH-type, RNA binding motif and serine/arginine rich 2): enables, IBA; IEA

Identifier: GO:0030628
Synonyms: pre-mRNA 3' splice site binding
Parent terms: is a pre-mRNA binding
